GO term: manganese ion transmembrane transport
Species: Gallus gallus
Database: Gene Ontology annotations
Description: A process in which a manganese ion is transported from one side of a membrane to the other by means of some agent such as a transporter or pore.
Identifier: GO:0071421
Synonyms: manganese ion membrane transport; transmembrane manganese transport
Parent terms: is a manganese ion transport; is a monoatomic cation transmembrane transport
Child terms with annotated genes: manganese ion export across plasma membrane (1); mitochondrial manganese ion transmembrane transport (1)
Aspect: biological process
Evidence codes: IBA biological aspect of ancestor; IEA electronic annotation

Genes annotated directly (1):
- TMEM165 (transmembrane protein 165): involved in, IBA

Genes annotated directly: involved in, IEA (6):
- ATP2C1 (ATPase secretory pathway Ca2+ transporting 1)
- ATP2C2 (ATPase secretory pathway Ca2+ transporting 2)
- SLC11A1 (solute carrier family 11 member 1)
- SLC11A2 (solute carrier family 11 member 2)
- SLC39A8 (solute carrier family 39 member 8)
- TRPM2 (transient receptor potential cation channel subfamily M member 2)

Further genes annotated to more specific terms (1):
SLC30A10
